Organism: Homo sapiens
Source: Harmonizome dataset HMDB Metabolites of Enzymes
Set type: metabolite
Association: protein-metabolite associations by manual literature curation
Measurement: association by literature curation

Genes (34):
APOA1, APOA4, APOA5, APOB, APOC3, APOE, CD36, CEL, CES1, CETP, CPT1A, CPT1B, CPT2, DGAT1, DGAT2, LIPA, LIPC, LIPE, LIPF, LIPG, LPL, MGLL, MOGAT1, MOGAT2, MOGAT3,
MTTP, P4HB, PLB1, PNLIP, PNLIPRP1, PNLIPRP2, PNPLA3, PNPLA4, SLC27A1

Gene list: TG(20:1(11Z)/18:3(6Z,9Z,12Z)/20:3n6)
Link: http://www.hmdb.ca/metabolites/HMDB50611
